Organism: Danio rerio
Source: Alliance of Genome Resources disease annotations
Evidence codes: IEA electronic annotation

Associated genes (2):
- kita (KIT proto-oncogene, receptor tyrosine kinase a): marker via orthology, IEA based on KIT (Hsa)
- kitb (KIT proto-oncogene, receptor tyrosine kinase b): marker via orthology, IEA based on KIT (Hsa)

Further genes annotated to more specific terms (16):
- smarcb1a (SWI/SNF related BAF chromatin remodeling complex subunit B1a)
- coq6 (coenzyme Q6 monooxygenase)
- mxi1 (max interactor 1, dimerization protein)
- vegfab (vascular endothelial growth factor Ab)
- nf2b (NF2, moesin-ezrin-radixin like (MERLIN) tumor suppressor b)
- bglapl (bone gamma-carboxyglutamate (gla) protein, like)
- smarcb1b (SWI/SNF related BAF chromatin remodeling complex subunit B1b)
- nf2a (NF2, moesin-ezrin-radixin like (MERLIN) tumor suppressor a)
- nme2b.2 (NME/NM23 nucleoside diphosphate kinase 2b, tandem duplicate 2)
- bglap (bone gamma-carboxyglutamate protein)
- lztr1 (leucine zipper like post translational regulator 1)
- nf1b (neurofibromin 1b)
- nme2b.1 (NME/NM23 nucleoside diphosphate kinase 2b, tandem duplicate 1)
- nme2a (NME/NM23 nucleoside diphosphate kinase 2a)
- vegfaa (vascular endothelial growth factor Aa)
- nf1a (neurofibromin 1a)

Disease: neurofibroma
A moderately firm, benign, encapsulated tumor resulting from proliferation of SCHWANN CELLS and FIBROBLASTS that includes portions of nerve fibers. The tumors usually develop along peripheral or cranial nerves and are a central feature of NEUROFIBROMATOSIS 1, where they may occur intracranially or involve spinal roots. Pathologic features include fusiform enlargement of the involved nerve. Microscopic examination reveals a disorganized and loose cellular pattern with elongated nuclei intermixed with fibrous strands. (From Adams et al., Principles of Neurology, 6th ed, p1016)
Identifier: DOID:962
Synonyms: neurofibromas
Parent terms: is a peripheral nerve sheath neoplasm
Child terms with annotated genes: neurofibrosarcoma (3); plexiform neurofibroma (2); neurofibromatosis (15)
